# nerve root

Organism: Drosophila melanogaster
Source: Alliance of Genome Resources curated wild-type expression

The continuation of the neurite bundle and associated glia of a nerve, inside the central nervous system.

Genes expressed here (1):
- Lac (Lachesin): (embryonic stage 15, RNA in situ) PMID:16682215

Further genes annotated to more specific terms (27):
moody zyd sas Ntan1 eEF1alpha1 svp fabp nrv2 pain mirr ftz zfh2 Gabat NimC4 bero dlg1 axo H15 rau Nagk fz3 Nep4 Dr repo naz
pnt loco

Identifier: FBbt:00007602
Parent terms: is a neuron projection bundle; part of tract neuropil
Child terms with annotated genes: larval segmental nerve root (9); larval intersegmental nerve root (27); nerve root glial cell (25)
